iron ion export across plasma membrane
Rattus norvegicus, Gene Ontology annotations

The directed movement of iron ions from inside of a cell, across the plasma membrane and into the extracellular region.

Identifier: GO:1903988
Parent terms: is a iron ion transmembrane transport; is a export across plasma membrane
Aspect: biological process
Evidence codes: IEA electronic annotation; ISO sequence orthology; ISS sequence or structural similarity

Genes annotated directly (1):
- Slc40a1 (solute carrier family 40 member 1): involved in, ISS; IEA; ISO
